CMP-N-acetylneuraminate transmembrane transport
Drosophila melanogaster, Gene Ontology annotations

The directed movement of CMP-N-acetylneuraminate into, out of or within a cell, or between cells, by means of some agent such as a transporter or pore.

Identifier: GO:0015782
Parent terms: is a pyrimidine nucleotide-sugar transmembrane transport
Aspect: biological process
Evidence codes: IDA direct assay

Shown not to apply (3):
- Ugalt (UDP-galactose transporter): involved in, IDA PMID:12460768
- nac (neuronally altered carbohydrate): involved in, IDA PMID:16344471
- Efr (ER GDP-fucose transporter): involved in, IDA PMID:19948734
